# DNA helicase activity

Organism: Escherichia coli K-12
Source: Gene Ontology annotations
Aspect: molecular function
Evidence codes: IBA biological aspect of ancestor; IDA direct assay; IEA electronic annotation; NAS non-traceable author statement

Unwinding of a DNA helix, driven by ATP hydrolysis.

Genes annotated directly (9):
- rep (ATP-dependent DNA helicase Rep): enables, IDA PMID:383240; IEA
- recB (exodeoxyribonuclease V subunit RecB): enables, IDA PMID:1311326; IDA PMID:9150267; IEA
- recQ (ATP-dependent DNA helicase RecQ): enables, IDA PMID:2164680; IEA
- dnaB (replicative DNA helicase): enables, IDA PMID:3007474; IEA
- yoaA (ATP-dependent DNA helicase YoaA): enables, IDA PMID:36509145; IEA; IBA
- recG (ATP-dependent DNA helicase RecG): enables, IDA PMID:8428576; IEA; IBA
- ruvB (Holliday junction branch migration complex subunit RuvB): enables, IDA PMID:8433990
- uvrD (DNA helicase II): enables, IDA PMID:2942537; IEA
- dinG (ATP-dependent DNA helicase DinG): enables, IDA PMID:12748189; IEA; IBA

Genes annotated directly: enables, IEA (5):
helD priA recC recD ruvA

Complexes and other annotated entities (8):
- dnaB helicase complex: enables, IDA PMID:3007474
- DnaB-DnaG primase-helicase complex: enables, NAS PMID:14557266
- Replication restart pre-primosome complex priC-rep variant: enables, NAS PMID:15749022
- Replication restart pre-primosome complex, priAB variant: enables, NAS PMID:29202195
- Replication restart pre-primosome complex, priAC variant: enables, NAS PMID:29202195
- Replication restart primosome complex, priAB variant: enables, NAS PMID:29202195
- Replication restart primosome complex, priAC variant: enables, NAS PMID:29202195
- Replication restart primosome complex, priC-rep variant: enables, NAS PMID:15749022

Further genes annotated to more specific terms (3):
- ftsK (cell division DNA translocase FtsK)
- lhr (ATP-dependent helicase Lhr)
- rarA (replication-associated recombination protein A)

Identifier: GO:0003678
Synonyms: ATP-dependent DNA helicase activity
Parent terms: is a helicase activity; is a ATP-dependent activity, acting on DNA
Child terms with annotated genes: four-way junction helicase activity (3); single-stranded DNA helicase activity (4); double-stranded DNA helicase activity (1); 3'-5' DNA helicase activity (8); 5'-3' DNA helicase activity (4)
